# Generalized Epidermolysis Bullosa Simplex 1D

Organism: Homo sapiens
Source: Rat Genome Database disease ontology annotations
Evidence codes: EXP inferred from experiment; IAGP association of genotype and phenotype

Genes annotated directly (3):
- KRT5 (keratin 5): IAGP from ClinVar PMID:25741868
- DST (dystonin): EXP from CTD
- KRT14 (keratin 14): EXP from CTD; IAGP from OMIM; IAGP from ClinVar PMID:20301543; 1 more

Identifier: DOID:9006519
Synonyms: autosomal recessive generalized intermediate or severe epidermolysis bullosa simplex 1D; EBS1D
Parent terms: is a epidermolysis bullosa simplex
